Organism: Homo sapiens
Source: Harmonizome dataset TargetScan Predicted Nonconserved microRNA Targets
Set type: microRNA
Association: target gene-microRNA associations predicted using nonconserved miRNA seed sequences
Measurement: association by computational motif search

Genes (390):
CCDC112, RAB11FIP2, CARD18, NR1H4, ITPRID1, AFAP1L2, LAX1, HCN1, ACTR3C, RPP14, KCNJ15, ZNF425, HRH4, NUF2, LIPF, DSG3, HIF3A, TRIM5, MPZL3, ATP5F1A, ACVR1C, FNDC7, VEZT, BOD1L1, HMGCLL1,
ZXDC, CDCP2, PWWP3B, GBP2, MUC17, FAM111B, DDTL, SYNJ2BP-COX16, PTH2R, ZNF354C, CHCHD2, DCAF8L1, CEP44, COX16, ZNF829, ZFYVE1, TUBA1A, GPNMB, TM4SF20, MAPK6, KCNE1, ALG10, SHCBP1, TMEM38B, SLC3A2,
ARSD, ZBTB2, PCDHGA4, CCL16, ALDH16A1, GZF1, DNASE2B, GAREM1, ZC2HC1A, PDK2, PDGFD, LIN28B, SRSF12, SLC1A2, MLKL, P2RY4, TMOD1, ZNF331, POLR1F, GNPAT, CDO1, TXNRD1, FCGR1A, MGST3, GJB5,
SPATA31C1, ANO5, EFHC2, QKI, TAF2, FHL5, GP6, RHOT1, TNRC6A, TMEM35A, MAPK9, SPATA31C2, CTPS1, DOCK1, LRRC1, F13A1, GHSR, KLC2, NR4A1, NRCAM, EFCAB13, ZNF445, F2RL3, CCNI, GABRG1,
NRG1, BRK1, SNX18, ADH6, FSTL5, MID1, SPATA31A7, CEP70, DIS3L, SPATA31A1, SPATA31A5, SPATA31A6, KYAT3, RIMKLB, L3HYPDH, RBM48, GRHL2, RUBCN, SORCS1, TYSND1, SERPINB9, ERBIN, ATG12, UTP15, ADD3,
ADAMTS15, MEP1A, TANGO2, DECR1, SPATA31A3, EPHA3, FGF1, SPMIP4, BEND2, C7orf57, KRT40, SEPTIN10, CCDC198, FAM47A, SLC18B1, SLK, HACD3, GABBR1, DUXA, FAM47C, GDPD1, S100A10, TMEM176A, SPP1, LHFPL1,
TRIM55, FIBIN, STX3, ZNFX1, OAS1, PRKACA, HCRTR1, TBR1, ZNF345, ATXN10, EHBP1, CALHM4, STYX, TMEM221, ARHGAP29, MRRF, RXRB, CTPS2, GNAI3, SPIN3, ATOSA, LTAP1, MYLK3, RFC3, ABI1,
BANK1, EDIL3, DSC2, MTCH2, TMEM168, CIMIP1, CLEC7A, MYO6, CEP120, PLGLB1, PLGLB2, PROX1, PLA2G2A, PEG10, LEMD1, FAM47B, MCTP2, CENPP, RNF17, UPRT, ISCA2, WASF3, GIMAP2, C7orf25, NT5C1B,
CDK9, PTAFR, ADCY2, RPL37, TYW1, RRM2B, PHF12, ZNF526, OTUD6B, MTX3, PRDM7, UBE2B, ANKRD65, SEMA3D, ATP1B2, EPG5, LNX2, THAP2, PIGH, SLC18A2, OSGIN2, SGIP1, YES1, SNX31, PPARGC1A,
ASRGL1, RESP18, VPS13A, ZNF548, CPOX, EPM2A, ELK1, KCNJ13, CHDH, ROS1, SNRPGP15, PATE3, JKAMP, PPEF2, UBE2E2, TIMM8A, ANAPC11, PBX1, RTL10, CREB3L1, GALNT12, SEC22B, EXT2, FAM133A, TRIM6-TRIM34,
VAT1L, TRIM34, EIF1AX, KRABD4, ZBTB7C, RBMS3, GAPT, PHF6, CD46, NPC1L1, SLITRK3, TRPC5OS, RBMX, PALM2AKAP2, KCNMB2, CNTROB, RFTN2, MMP13, IHO1, ARIH1, RALB, CARD6, DCAF12L2, SYNPO, CBLB,
CDKL2, CNGA3, SOCS4, SPRED2, PDE1C, IVNS1ABP, SLC9B2, TSPYL6, CLDN2, SOCS5, HLA-DOA, TVP23A, SYNJ1, APOL6, FAM13C, SLC32A1, ECRG4, SOX18, GJC1, GHRH, ZNF528, UBQLN1, PLG, MEGF10, COX20,
RSRC1, AGPS, CPAP, ARMC2, RRAGD, CDADC1, SERINC1, CCDC62, SGMS1, CYP19A1, DYNLRB2, GABARAPL1, CD226, PRDM10, SHLD2, CEACAM7, RAPGEF6, EYA1, STX17, GOLGA6L10, NDUFAF4, ARL15, CALN1, MARCHF5, WDHD1,
ASB15, ZNF280C, NDUFA10, RAD23B, TMEM130, ETNPPL, LCE5A, UNC5D, GOLGA6L9, RNF168, RBBP5, SRPK2, ZNF449, RAB18, ELF1, KLF3, SNAPC3, GSTM3, PCSK6, GPRC5A, SLC2A2, MAP10, ATP11C, TPRA1, ZNF426,
ZNF185, RRM2, USP6NL, CALCB, RAB24, SOX21, PRKCE, CCNP, TYW1B, IL31, POLR3G, TMTC1, PHETA2, SLC38A9, GNE, NFX1, ZNF547, DHX8, OGDH, MUCL3, KIAA1549L, IKZF4, PAQR3, LEMD2, LOC100130705,
RTL8A, HLA-DPB1, HCFC2, FANCD2, KCNJ6, PALLD, CRIPT, CACUL1, RPL22, PGRMC1, TTBK2, SOCS2, ZSWIM5, NEIL1, AKAP3

Set: hsa-miR-4712-3p
Link: http://www.targetscan.org/cgi-bin/targetscan/vert_70/targetscan.cgi?mirg=hsa-miR-4712-3p
